progeroid syndrome
Danio rerio, Alliance of Genome Resources disease annotations

A syndrome that is characterized by the premature onset of age-related pathologies.

Identifier: DOID:0081332
Synonyms: progeroid disease; progeroid syndromes
Parent terms: is a syndrome
Child terms with annotated genes: XFE progeroid syndrome (2); Wiedemann-Rautenstrauch syndrome (1); Nestor-Guillermo progeria syndrome (1); progeria (18); Werner syndrome (6)
Evidence codes: IEA electronic annotation

Associated genes (1):
- recql (RecQ helicase-like): implicated via orthology, IEA based on RECQL (Hsa)

Further genes annotated to more specific terms (25):
banf1 blm dna2 ercc1 ercc4 exd2 gh1 lmna lmnb1 lmnb2 lmnl3 mtx2 pdgfrb pif1 pold1 polr3a shox sirt6 slc25a24 smtla smtlb sprtn vcpip1 wrn zmpste24
